# alpha-13-galactosyltransferase activity

Organism: Mus musculus
Source: miEAA, miRPathDB GO Molecular function mature

microRNAs (1):
mmu-miR-1960
